Gene list: pyoderma
Species: Homo sapiens
Database: Harmonizome dataset DISEASES Text-mining Gene-Disease Association Evidence Scores
Description: Pyoderma is a skin infectious disease where the infection is pyogenic causing the formation of pus. (Human Disease Ontology, DOID_4223)
Set type: disease
Association: gene-disease associations from automated text-mining of biomedical literature
Measurement: association by text-mining

Genes (155):
PSTPIP1, DSG1, CD79A, DSG3, FARSA, TNFRSF1B, EDNRA, TLNRD1, SUMF2, IL1RN, PRTN3, MEFV, NLRP3, CARD14, HSF4, PTPN18, OR6B1, DSG4, SKA2, DSC1, TNF, SERPINB13, NR4A1, MVK, MESD,
ABR, PTPN12, DYNLRB1, USP15, NCF1C, RCE1, C5AR1, DSG2, NCF1, SKA1, BTK, SELENOO, AGR3, HNRNPM, MAFF, CXCL8, SPEG, TRAF3IP2, LYZ, SNRNP40, PSMB8, IFT122, FMN2, KRT10, TRIP10,
LPIN2, BATF2, APEH, MPO, JUP, FAS, SFTPA2, CARD8, SOCS5, MMP26, PIGN, CD207, CREG1, NLRC4, SLC39A4, PTPRD, CSF2, CRP, CD72, CABIN1, LCA10, PTPN6, NR5A2, SFTPA1, MRAP,
RBMS1, BMP2K, MAD2L2, FN1, IL1B, AIM2, AGR2, AZU1, PRDM1, BBOX1, CD163, CTSC, SUCLG2, PTPN11, DSC3, FES, COL17A1, RDH11, CSF3, DEFB1, FLNA, ALB, TMEM11, KRT16, F13A1,
PRRC2A, SLC35B2, TOX, ITGAL, CYBB, NCR3, ITGAM, ALPG, ALPP, ALPL, PTH, PNMT, HLA-C, STAT6, MAPK14, MAPK3, NFKBIA, MAPK8, CASP9, ALK, CDK2, CDK4, ICAM3, ADSL, F5,
BCL2L1, BPI, FGF2, ITGB2, DSP, ACP3, PLG, HLA-B, CYBA, CXCL16, PGM1, JUN, MTHFR, WAS, CAT, INS, FGFR2, CTSG, HLA-A, LAMP2, IL3, PTS, MMP10, CD46, CCNE1,
TNFRSF1A, RAG1, MTR, MMP9, CXCR1
